Set: Severe Beta Thalassemia
Species: Homo sapiens
Database: Harmonizome dataset DisGeNET Gene-Disease Associations
Link: https://www.disgenet.org/browser/0/1/0/C2873756
Set type: disease
Association: gene-disease associations curated from genetic association studies
Measurement: genetic association by data aggregation from genome-wide association and other genetic association studies

Genes (9):
CSF3, HBA1, ENTPD1, DNTT, HBA2, HBB, HBG1, HBG2, FOXO3
